Disease: Rh deficiency syndrome
Species: Xenopus laevis
Database: Alliance of Genome Resources disease annotations
Description: A hemolytic anemia that is characterized by deficiency of Rh antigens, has material basis in homozygous or compound heterozygous mutation in the RHAG gene on chromosome 6p12.
Identifier: DOID:0050641
Synonyms: RH-mod syndrome; RHN; Rh-null disease; RH-NULL HEMOLYTIC ANEMIA, REGULATOR TYPE; Rh-null, regulator type; Rh-null syndrome
Parent terms: is a syndrome; is a hemolytic anemia
Evidence codes: IEA electronic annotation

Associated genes (3):
- rhagl.L (Rh associated glycoprotein like L homeolog): implicated via orthology, IEA based on RHAG (Hsa)
- rhag.S (Rh associated glycoprotein S homeolog): implicated via orthology, IEA based on RHAG (Hsa)
- rhag.L (Rh associated glycoprotein L homeolog): implicated via orthology, IEA based on RHAG (Hsa)
